Organism: Xenopus tropicalis
Source: Gene Ontology annotations
Aspect: biological process
Evidence codes: IBA biological aspect of ancestor; IEA electronic annotation; ISS sequence or structural similarity

Genes annotated directly (6):
- cep55 (centrosomal protein 55kDa): acts upstream of or within, IEA
- pten (phosphatase and tensin homolog): involved in, IBA
- mtor (mechanistic target of rapamycin kinase): acts upstream of or within, IEA
- ppp1r16b (protein phosphatase 1 regulatory subunit 16B): involved in, IBA
- ptpn13 (protein tyrosine phosphatase non-receptor type 13): involved in, IBA
- dipk2a (divergent protein kinase domain 2A): acts upstream of or within, ISS | involved in, IBA

Further genes annotated to more specific terms (31):
axl bank1 ddr1 ddr2 ddr2l ddx3x extl3 flcn gas6 igf1 igf1r igf2 igf3 inpp5k insr LOC101735259 ntrk1 ntrk2 ntrk3 pdgfa pdgfb pdgfd pik3r5 plekha1 radx
ryk tek vav1 vav2 vav3 wdr91

GO term: regulation of phosphatidylinositol 3-kinase/protein kinase B signal transduction
Any process that modulates the frequency, rate or extent of phosphatidylinositol 3-kinase/protein kinase B signal transduction.
Identifier: GO:0051896
Synonyms: regulation of phosphatidylinositol 3-kinase signaling/protein kinase B signal transduction; regulation of PI3K-PKB/Akt pathway; regulation of PI3K/Akt signal transduction; regulation of PI3K/PKB signal transduction
Parent terms: is a regulation of intracellular signal transduction
Regulates: regulates phosphatidylinositol 3-kinase/protein kinase B signal transduction
Child terms with annotated genes: positive regulation of phosphatidylinositol 3-kinase/protein kinase B signal transduction (26); negative regulation of phosphatidylinositol 3-kinase/protein kinase B signal transduction (5)
